# Vascular Remodeling

Organism: Homo sapiens
Source: Rat Genome Database disease ontology annotations
Evidence codes: EXP inferred from experiment; ISO sequence orthology

The active alterations of vascular wall structures, often leading to elevated VASCULAR RESISTANCE. It is associated with AGING; ATHEROSCLEROSIS; DIABETES MELLITUS; HYPERTENSION; PREGNANCY; PULMONARY HYPERTENSION; and STROKE, but is also a normal part of EMBRYOGENESIS.

Genes annotated directly (16):
- MIR125A (microRNA 125a): treatment, ISO PMID:29700287
- GATA2 (GATA binding protein 2): EXP from CTD PMID:28569748
- EGFR (epidermal growth factor receptor): treatment, ISO PMID:31264901
- GJA1 (gap junction protein alpha 1): EXP from CTD PMID:36720419
- NOS3 (nitric oxide synthase 3): ISO PMID:26203915
- SENP1 (SUMO specific peptidase 1): EXP from CTD PMID:28569748
- CXCR2 (C-X-C motif chemokine receptor 2): EXP from CTD PMID:27678262
- BMPR2 (bone morphogenetic protein receptor type 2): ISO PMID:25593290
- VIM (vimentin): ISO PMID:25593290
- ACVRL1 (activin A receptor like type 1): EXP from CTD PMID:26540443
- TWIST1 (twist family bHLH transcription factor 1): ISO PMID:25593290
- SERPINE1 (serpin family E member 1): treatment, ISO PMID:26856544
- CXCR4 (C-X-C motif chemokine receptor 4): treatment, ISO PMID:21294880
- AGT (angiotensinogen): EXP from CTD PMID:25259750
- MUL1 (mitochondrial E3 ubiquitin protein ligase 1): ISO PMID:26203915
- AKT1 (AKT serine/threonine kinase 1): ISO PMID:26203915

Further genes annotated to more specific terms (2):
- ETV2 (ETS variant transcription factor 2)
- IFNB1 (interferon beta 1)

Identifier: DOID:9004771
Synonyms: Pulmonary Arterial Remodeling; Vascular Remodelings
Parent terms: is a Pathologic Processes; is a Anatomical Pathological Conditions
Child terms with annotated genes: Aortic Remodeling (3)
